rpl41
Homo sapiens, Harmonizome dataset GeneRIF Biological Term Annotations

ribosomal protein L41. Ribosomes, the organelles that catalyze protein synthesis, consist of a small 40S subunit and a large 60S subunit. Together these subunits are composed of 4 RNA species and approximately 80 structurally distinct proteins. This gene encodes a ribosomal protein that is a component of the 60S subunit. The protein, which shares sequence similarity with the yeast ribosomal protein YL41, belongs to the L41E family of ribosomal proteins. It is located in the cytoplasm. The protein can interact with the beta subunit of protein kinase CKII and can stimulate the phosphorylation of DNA topoisomerase II-alpha by CKII. Two alternative splice variants have been identified, both encoding the same protein. As is typical for genes encoding ribosomal proteins, there are multiple processed pseudogenes of this gene dispersed through the genome. [provided by RefSeq, Jul 2008] (NCBI Entrez Gene Database, 6171)

Set type: biological term
Association: gene-biological term associations from literature-supported statements describing functions of genes
Measurement: association by literature curation

Genes (2):
RPL41 ATF4
